Organism: Bos taurus
Source: Gene Ontology annotations
Aspect: biological process
Evidence codes: IEA electronic annotation

Genes annotated directly (1):
- FCRL3 (Fc receptor like 3): involved in, IEA

Further genes annotated to more specific terms (19):
- ADCY7 (adenylate cyclase 7)
- EGFR (epidermal growth factor receptor)
- GRAMD4 (GRAM domain containing 4)
- HMGB1 (high mobility group box 1)
- LYN (LYN proto-oncogene, Src family tyrosine kinase)
- PLD3 (phospholipase D family member 3)
- PLD4 (phospholipase D family member 4)
- PPT1 (palmitoyl-protein thioesterase 1)
- PTPN22 (protein tyrosine phosphatase non-receptor type 22)
- PTPRS (protein tyrosine phosphatase receptor type S)
- RAB7B (RAB7B, member RAS oncogene family)
- RSAD2 (radical S-adenosyl methionine domain containing 2)
- RTN4 (reticulon 4)
- SLC15A4 (solute carrier family 15 member 4)
- SYK (spleen associated tyrosine kinase)
- TASL (TLR adaptor interacting with endolysosomal SLC15A4)
- TLR7 (toll like receptor 7)
- TLR8 (toll like receptor 8)
- TLR9 (toll like receptor 9)

GO term: regulation of toll-like receptor 9 signaling pathway
Any process that modulates the frequency, rate, or extent of toll-like receptor 9 signaling pathway.
Identifier: GO:0034163
Synonyms: regulation of TLR9 signaling pathway; regulation of toll-like receptor 9 signalling pathway
Parent terms: is a regulation of cytoplasmic pattern recognition receptor signaling pathway
Regulates: regulates toll-like receptor 9 signaling pathway
Child terms with annotated genes: negative regulation of toll-like receptor 9 signaling pathway (6); positive regulation of toll-like receptor 9 signaling pathway (13)
